Organism: Danio rerio
Source: Alliance of Genome Resources disease annotations
Further genes annotated only to more specific terms: 341
Evidence codes: IEA electronic annotation

Associated genes (2):
- lyz (lysozyme): marker via orthology, IEA based on LALBA (Hsa)
- tgfa (transforming growth factor, alpha): implicated via orthology, IEA based on TGFA (Hsa)

Disease: gastroenteritis
A gastrointestinal system infectious disease that involves inflammation of the lining of the stomach and small and large intestines, which is caused by viruses, bacteria, or parasites. Chemicals and drugs also cause gastroenteritis. The symptoms include diarrhea, loss of appetite, nausea, vomiting, cramps, and discomfort in the abdomen.
Identifier: DOID:2326
Synonyms: gastroenteritides; infectious colitis, enteritis and gastroenteritis
Parent terms: is a gastrointestinal system disease; is a Inflammation
Child terms with annotated genes: inflammatory bowel disease (309); mucositis (9); gastritis (35); diverticulitis (3); appendicitis (3); Enterocolitis (27); Enteritis (7)
